Organism: Caenorhabditis elegans
Source: WormEnrichr library GO Biological Process AutoRIF
Set type: genes linked to the term through PubMed papers that mention both

Genes (29):
lev-1, daf-12, unc-73, ctl-3, acr-16, F44E2.3, acr-2, acr-12, nra-4, gar-3, dnj-17, lev-8, unc-63, sup-1, unc-38, unc-31, unc-25, hsp-70, emb-27, lev-10, cha-1, gsa-1, unc-29, ace-2, unc-50,
ace-1, F46C5.9, nra-2, ykt-6

Gene set: regulation of acetylcholine secretion, neurotransmission (GO:0014056)
